GO term: PAM complex, Tim23 associated import motor
Species: Homo sapiens
Database: Gene Ontology annotations
Description: Protein complex located on the matrix side of the mitochondrial inner membrane and associated with the TIM23 mitochondrial import inner membrane translocase complex (GO:0005744); ATPase motor activity to drive import of proteins into the mitochondrial matrix.
Identifier: GO:0001405
Synonyms: mitochondrial import motor; PAM complex; pre-sequence translocase-associated import motor; presequence translocase-associated import motor
Parent terms: is a inner mitochondrial membrane protein complex; part of TIM23 mitochondrial import inner membrane translocase complex; part of mitochondrial matrix
Aspect: cellular component
Evidence codes: IBA biological aspect of ancestor; IEA electronic annotation; IGI genetic interaction; ISS sequence or structural similarity

Genes annotated directly (3):
- HSPA9 (heat shock protein family A (Hsp70) member 9): part of, ISS
- GRPEL2 (GrpE like 2, mitochondrial): part of, ISS; IBA
- PAM16 (presequence translocase associated motor 16): part of, IGI with SGD:S000003640 PMID:20053669; ISS; IBA; IEA

Genes annotated directly: part of, IBA (4):
DNAJC15, TIMM44, GRPEL1, DNAJC19
